Organism: Canis lupus familiaris
Source: Gene Ontology annotations
Aspect: biological process
Evidence codes: IBA biological aspect of ancestor; IEA electronic annotation

Genes annotated directly (5):
- IRAK1 (interleukin 1 receptor associated kinase 1): involved in, IBA
- IRAK2 (interleukin 1 receptor associated kinase 2): involved in, IBA; IEA
- MYD88 (MYD88 innate immune signal transduction adaptor): involved in, IBA; IEA
- PALM3 (paralemmin 3): involved in, IBA; IEA
- TRAF3 (TNF receptor associated factor 3): involved in, IEA

GO term: Toll signaling pathway
The series of molecular signals initiated by an extracellular ligand binding to the receptor Toll on the surface of a target cell, and ending with the regulation of a downstream cellular process, e.g. transcription.
Identifier: GO:0008063
Synonyms: Tl signaling pathway; Tl signalling pathway; Toll signalling pathway
Parent terms: is a cell surface receptor signaling pathway
